# chondroitin 4-sulfotransferase activity

Organism: Bos taurus
Source: Gene Ontology annotations
Aspect: molecular function
Evidence codes: IEA electronic annotation

Catalysis of the reaction: 3'-phosphoadenosine 5'-phosphosulfate + chondroitin = adenosine 3',5'-bisphosphate + chondroitin 4'-sulfate.

Genes annotated directly (3):
- CHST11 (carbohydrate sulfotransferase 11): enables, IEA
- CHST12 (carbohydrate sulfotransferase 12): enables, IEA
- CHST13 (carbohydrate sulfotransferase 13): enables, IEA

Identifier: GO:0047756
Synonyms: chondroitin 4-sulphotransferase activity
Parent terms: is a chondroitin sulfotransferase activity
